Structure: organism (part 16 of 16)
Species: Drosophila melanogaster
Database: Alliance of Genome Resources curated wild-type expression
Description: An individual member of the species Drosophila melanogaster.
Identifier: FBbt:00000001
Parent terms: is a multicellular structure
Child terms with annotated genes: tagma (6524); embryo (4362); larva (4989); prepupa (2); pupa (51); adult (6896); organ system (7126); male organism (1748); female organism (1141); midline (4)
Further genes annotated only to more specific terms: 4496

Genes expressed here, continued:
- mbf1: (embryonic stage 7, RNA in situ); (embryonic cycle 5, RNA in situ); 20 more
- Atat: (embryonic stage 1, RNA in situ); (embryonic cycle 6, RNA in situ); 7 more
- ImpL2: (embryonic stage 5, RNA in situ); (embryonic stage 5, RNA in situ) PMID:8306886; 2 more
- CG6607: (embryonic stage 12, RNA in situ); (embryonic cycle 3, RNA in situ); 15 more
- Pbp49: (embryonic stage 10, RNA in situ); (embryonic stage 7, RNA in situ); 16 more
- CrzR: (embryonic stage 14, RNA in situ); (embryonic stage 12, RNA in situ); 20 more
- DCTN3-p24: (embryonic stage 7, RNA in situ); (embryonic cycle 8, RNA in situ); 16 more
- spn-F (spn-F): (embryonic stage 10, RNA in situ); (embryonic stage 3, RNA in situ); 20 more
